ZKSCAN8 (zinc finger with KRAB and SCAN domains 8)
Homo sapiens, ChEA3 tissue library, lung

Content: genes co-expressed with the factor in samples of this tissue

Co-expressed genes (300):
SETD2, LATS1, PRP4K, TUT4, KAT6B, BTAF1, MYSM1, ZNF318, SOS1, SF3B1, BCLAF1, RBM26, ZMYM2, PUM2, ZNF514, ZNF84, WASH5P, DMTF1, ASH1L, ZNF510, CHD6, ZC3H11A, NCOA6, DDX6, UBN2,
MED23, DOP1A, NR2C2, ZNF621, MTX3, PRRC2C, KMT2A, ZBTB37, VANGL2, KIDINS220, SP1, ZKSCAN1, FRYL, DDX17, OGT, BPTF, SETD5, PHF3, ANKRD17, ZNF33A, TNKS, RALGAPB, NKTR, GTF2I, PBRM1,
FUBP1, DHX36, FOXJ3, PRR14L, RAVER2, MED12, IL17RD, ZBTB39, HEATR5B, ZNF248, PLCG1, RFX7, MCM3AP, ZBTB5, HP1BP3, CCNT2, CCDC14, FNBP4, CMTR1, VIRMA, HELZ, ZNF704, SUPT20H, SON, NSD3,
NF1, AKAP11, RBM25, SFT2D2, EP300, RBM12B, DIDO1, BICRAL, DCAF16, SCAF11, BRWD1, LUC7L3, SRSF11, PRLR, ZNF292, CEP350, ASXL2, ATF7IP, HECTD4, TMEM123, SMC5, NUP153, KANSL1, OGA, TTC3,
SCAF8, ZNF776, TRAPPC11, ZNF532, ATM, MAML1, POGK, USP34, TET3, SMG1, ZNF736, ZNF740, KIAA1143, PCNX1, KMT2C, MON2, CILK1, NIPBL, SYNRG, UBR2, LTN1, WNK1, PCGF3, PHF10, BLTP1,
MTR, MLLT10, ZBTB40, TET1, GPATCH2L, PAXBP1, ARID1A, RP11-1023L17.1, NSD1, MATR3, MEX3A, KIF1B, UBXN7, SFSWAP, MYEF2, FAM120B, ZNF507, SLC35E2B, CHD2, PIKFYVE, ZC3H13, KMT5B, PCMTD2, ZNF236, ALMS1,
MGA, ATAT1, ATG2B, MBTD1, ZNF197, ZDHHC17, TPR, VPS13B, TNKS2, MED14, ZNF407, BDP1, ST8SIA2, SHPRH, FBXO11, EPC2, ZNF678, HUWE1, KLF12, ELK4, MED13, ATRX, MARF1, EFNB3, SENP6,
CHRM3, CREBBP, YTHDC2, ZNF711, RBM12, KDM5B, USP24, POGZ, CREBZF, S100PBP, DYRK1A, BRPF3, ZBED6, EMSY, RNF169, WAC, SP3, ZNF224, TAB2, ARHGEF7, CHD8, PRR27, SUCO, TARBP1, SPG11,
TIA1, GLP1R, TOP2B, NSUN5P1, DSP, PHF8, ZNF862, XPO4, ZFP62, HECTD2, TMEM181, NET1, ANKHD1, ZNF451, SETX, TMEM131, PPP1R1B, TRIM52, BOD1L1, HNRNPA3, RNF144A, C2CD5, RBAK, MDN1, SPTSSB,
CLASP2, ANKRD18EP, SIRAL2, HNRNPA1, NPY1R, RBM33, ATAD2B, OXGR1, HOXC12, DENND1B, RALGPS1, MDM4, MYCBP2, ZMYM4, TDRD5, LRIG2, XRN1, PDE7A, NUFIP2, CUL9, CLASP1, PGAP1, APPBP2, PDCD4, GOLGB1,
SOX10, BIRC6, KMT2D, ADAM22, N4BP2L2, GPATCH8, NCOA2, TTC14, DPY19L3, LRP6, STOX2, TSPYL4, AC024937.6, CRISPLD1, NBPF9, RICTOR, GPR75, SETBP1, AUTS2, DIS3, DZIP1, SEC24B, PDS5B, PCNT, RANBP2,
MAML2, PRDM2, REV3L, PHIP, TSC1, UBR1, ZNF664, MED13L, INTS6L, TRMT13, RBM5, GPRASP1, AFF4, TRRAP, CEP97, BCOR, INPP4A, SPDYE16, EPHB3, HNRNPU, HERC2P9, NPIPB4, USF3, AGO3, HPS4
